TMEM147
Homo sapiens, Harmonizome dataset Pathway Commons Protein-Protein Interactions

transmembrane protein 147.  (NCBI Entrez Gene Database, 10430)

Link: http://www.ncbi.nlm.nih.gov/gene/10430
Set type: interacting protein
Association: protein-protein associations from low-throughput or high-throughput protein-protein interaction data
Measurement: association by data aggregation

Genes (7):
ABHD16A ABI3 BRF2 CASP4 CLN8 GLP1R UBC
